Phenotype: muscle tendon junction
Species: Drosophila melanogaster
Database: FlyBase phenotype annotations (phenotypic class, or the anatomical structure affected)

Genes whose perturbation gives this phenotype (3):
- br (broad): br<rbp-1> PMID:10547365
- rhea (rhea): rhea<ABS2> (embryonic stage) PMID:38662776; rhea<17> PMID:25393120
- sls (sallimus): sls<Ket-14> (embryonic stage) PMID:10629221
